abnormal rib development
Mus musculus, Mouse Genome Informatics, Mammalian Phenotype annotations of single-gene genotypes

anomalous formation of the bones forming the bony wall of the chest

Identifier: MP:0002823
Parent terms: is a abnormal rib morphology; is a abnormal skeleton development

Genes whose perturbation gives this phenotype (19):
- Bmp5 (bone morphogenetic protein 5): Bmp5<se>/Bmp5<se> PMID:20284341
- Kmt2a (lysine (K)-specific methyltransferase 2A): Kmt2a<tm1Vss>/Kmt2a<+> PMID:11536426
- Pitx2 (paired-like homeodomain transcription factor 2): Pitx2<tm1Kki>/Pitx2<tm1Kki> PMID:10572050
- Lfng (LFNG O-fucosylpeptide 3-beta-N-acetylglucosaminyltransferase): Lfng<tm1.2Egan>/Lfng<tm1.2Egan> PMID:19897741
- Meox1 (mesenchyme homeobox 1): Meox1<tm1Bmk>/Meox1<tm1Bmk> PMID:12925591; Meox1<Tg(Mx1-TAX)2627Arnh>/Meox1<Tg(Mx1-TAX)2627Arnh> PMID:12925591
- Vangl2 (VANGL planar cell polarity 2): Vangl2<Lp>/Vangl2<Lp> PMID:13435227
- Hoxc4 (homeobox C4): Hoxc4<tm1Hsu>/Hoxc4<+> PMID:8626021; Hoxc4<tm1Hsu>/Hoxc4<tm1Hsu> PMID:8626021
- Tulp4 (TUB like protein 4): Tulp4<tm1a(KOMP)Wtsi>/Tulp4<+> PMID:38115643
- Myf5 (myogenic factor 5): Myf5<tm2(Pdgfa)Sor>/Myf5<tm2(Pdgfa)Sor> PMID:11060232; Myf5<tm3(cre)Sor>/Myf5<tm3(cre)Sor> PMID:11060232; Myf5<tm2Pas>/Myf5<tm2Pas> PMID:11121437
- Fst (follistatin): Fst<tm1Zuk>/Fst<tm1Zuk> PMID:7885475; Fst<tm1Zuk>/Fst<+> PMID:7885475
- Rai1 (retinoic acid induced 1): Rai1<tm1Jrl>/Rai1<tm1Jrl> PMID:15746153
- Myf6 (myogenic factor 6): Myf6<tm1Eno>/Myf6<tm1Eno> PMID:7797078
- Rf (rib fusion): Rf/Rf<+>
- Hes7 (hes family bHLH transcription factor 7): Hes7<tm1.1Ybes>/Hes7<tm1.1Ybes> PMID:25248974; Hes7<tm2.1Ybes>/Hes7<tm2.1Ybes> PMID:25248974; Hes7<tm3.1Ybes>/Hes7<tm3.1Ybes> PMID:25248974
- Psen1 (presenilin 1): Psen1<tm1Pcw>/Psen1<tm1Pcw> PMID:9153393
- Foxc1 (forkhead box C1): Foxc1<ch>/Foxc1<ch>
- Psip1 (PC4 and SFRS1 interacting protein 1): Psip1<Gt(betageo)1Hgs>/Psip1<Gt(betageo)1Hgs> PMID:16980622
- Nabp2 (nucleic acid binding protein 2): Nabp2<tm1.2Nfel>/Nabp2<tm1.2Nfel> PMID:22940690
- Hoxb8 (homeobox B8): Hoxb8<tm1Mrc>/Hoxb8<tm1Mrc> PMID:11779477
